microRNA set: GGCUUUU
Species: Arabidopsis thaliana
Database: miEAA, miRBase Seed family mature

microRNAs (2):
- ath-miR5643a
- ath-miR5643b
